# regulation of vascular endothelial growth factor receptor signaling pathway

Organism: Danio rerio
Source: FishEnrichr library Phenotype GeneRIF
Set type: genes linked to the term through PubMed papers that mention both

Genes (13):
- cxcl8a (C-X-C motif chemokine ligand 8a)
- cyp27b1 (cytochrome P450 family 27 subfamily B member 1)
- etsrp (ETS1-related protein)
- vegfd (vascular endothelial growth factor D)
- vegfaa (vascular endothelial growth factor Aa)
- ftr82 (finTRIM family, member 82)
- flt1 (fms related receptor tyrosine kinase 1)
- vegfc (vascular endothelial growth factor c)
- vdra (vitamin D receptor a)
- kdr (kinase insert domain receptor (a type III receptor tyrosine kinase))
- dre-mir-9-1 (microRNA 9-1)
- mafba (MAF bZIP transcription factor Ba)
- rbpja (recombination signal binding protein for immunoglobulin kappa J region a)
